Compound: UNII-768N7QO4KH
Species: Homo sapiens
Database: DSigDB
Evidence: text mining of abstracts

Genes named with it (90):
- ABCA1 (ATP binding cassette subfamily A member 1): PMID 20380623, 21782928, 25001930, 20127016, 21399655, 20209491
- ACKR5 (atypical chemokine receptor 5): PMID 22753704, 23023025, 23747506, 20339855, 23422335
- AFP (alpha fetoprotein): PMID 21872308, 23235525, 21628989, 21412504, 23903683
- ALB (albumin): PMID 21324719, 24924335, 23329384, 23235525, 24094490, 24438343
- ATP8A2 (ATPase phospholipid transporting 8A2): PMID 21059335, 23250403, 20085459, 20071682, 21752457, 22227713
- AURKB (aurora kinase B): PMID 22983773, 21980431, 22627361, 22117068, 22429491, 24010816
- BAX (BCL2 associated X, apoptosis regulator): PMID 24250365, 22576883, 23144858, 21547417, 23542209, 20944112
- BCL2 (BCL2 apoptosis regulator): PMID 21214291, 22615677, 22984629, 22553933, 24053127, 21275460
- BCL2L1 (BCL2 like 1): PMID 24214543, 24022932, 22974127, 24779770, 21552152
- BECN1 (beclin 1): PMID 20362849, 19798049, 23354080, 24465696, 22858649, 24053190
- CASP3 (caspase 3): PMID 21056637, 21786336, 20805787, 20662026, 21147814, 21046465
- CASP8 (caspase 8): PMID 22108623, 20383464, 23640538, 23764148, 21842654, 24289578
- CASP9 (caspase 9): PMID 23433093, 24139500, 23640538, 23537658, 21842654, 21742007
- CBL (Cbl proto-oncogene): PMID 24438071, 23281705, 24603556, 21945192, 24036327
- CBX8 (chromobox 8): PMID 22161756, 24564035, 20651333, 20182772, 20209491, 20564425
- CCNB1 (cyclin B1): PMID 24961187, 21108658, 23106301, 23638624, 24555704, 20944112
- CCT4 (chaperonin containing TCP1 subunit 4): PMID 24612785, 20544500, 22247852, 22439754, 24113074, 24361520
- CD34 (CD34 molecule): PMID 22900962, 24910385, 19919556, 22830032, 23257452, 24448767
- CD44 (CD44 molecule (IN blood group)): PMID 22819310, 23257452, 22628214, 24448767, 22468180, 20677218
- CD53 (CD53 molecule): PMID 20476882, 24448767, 23337882, 23337882, 22297751, 23484716
- CDC25C (cell division cycle 25C): PMID 22941232, 24961187, 23106301, 22834967, 22634579, 22858649
- CDH2 (cadherin 2): PMID 22905131, 22905131, 23345400, 22613095, 22613095, 22613095
- CDK1 (cyclin dependent kinase 1): PMID 22941232, 24961187, 21108658, 23425217, 23008020, 23106301
- CFB (complement factor B): PMID 23963078, 20521395, 23173688, 23769934, 21080962, 24305229
- CSF2 (colony stimulating factor 2): PMID 24603043, 24603043, 21352574, 22505212, 24831836, 21122279
- CYCS (cytochrome c, somatic): PMID 24094197, 22283143, 24053127, 23764148, 21509715, 21842654
- CYLD (CYLD lysine 63 deubiquitinase): PMID 22607534, 24426136, 23527894, 22861001, 20713077, 21771681
- CYP2C8 (cytochrome P450 family 2 subfamily C member 8): PMID 22662286, 22662286, 22662286, 22662286, 22662286, 22449827
- DDR2 (discoidin domain receptor tyrosine kinase 2): PMID 23127413, 23127413, 24987176, 23204066, 23158190, 22639908
- DNTT (DNA nucleotidylexotransferase): PMID 24438904, 20432282, 24505202, 21738643, 23508676, 20096292
- EGFR (epidermal growth factor receptor): PMID 20651333, 24692712, 22715590, 22715590, 19997873, 23531216
- ELF3 (E74 like ETS transcription factor 3): PMID 22593446, 22161756, 20159707, 24460358, 24393431, 23368763
- ENG (endoglin): PMID 22717768, 23997144, 22628214, 24448767, 22591741, 24103272
- EPHB2 (EPH receptor B2): PMID 23109178, 25052749, 20596617, 20625798, 20534867, 21446759
- F12 (coagulation factor XII): PMID 24015653, 22385642, 24305384, 21548792, 24228508, 21410017
- FBRS (fibrosin): PMID 21833489, 19879864, 24015653, 24551763, 22894776, 22092211
- FN1 (fibronectin 1): PMID 20546727, 23127413, 22561496, 23437252, 24415895, 20127733
- GLI2 (GLI family zinc finger 2): PMID 20540940, 22108623, 22357047, 23140489, 24863282, 21592001
- GPX1 (glutathione peroxidase 1): PMID 23039037, 19707886, 23651647, 21771681, 23456297, 23456297
- H2AX (H2A.X variant histone): PMID 23756401, 22342518, 24231951, 21489822, 24405746, 20393017
- HBA1 (hemoglobin subunit alpha 1): PMID 22591741, 24763029, 20702613, 20028387, 24351605
- HSPA4 (heat shock protein family A (Hsp70) member 4): PMID 22058658, 20007262, 21366969, 25025047, 21850177, 24339891
- IGFBP1 (insulin like growth factor binding protein 1): PMID 23053050, 23261945, 22537549, 23117141, 23117141, 21471532
- IL10 (interleukin 10): PMID 23113109, 23262170, 23337882, 20395386, 20339855
- IL1B (interleukin 1 beta): PMID 20662026, 20560877, 20560877, 24748055, 23422335
- IL2 (interleukin 2): PMID 22915986, 22541127, 21628515, 21628515, 20631884, 23456767
- IL6 (interleukin 6): PMID 20662026, 21145381, 23262170, 22224254, 23327913, 23337882
- INS (insulin): PMID 22108623, 20458999, 23201553, 24745031, 24069217, 22199289
- ISYNA1 (inositol-3-phosphate synthase 1): PMID 22258456, 20360625, 22160804, 22160804, 23422335
- ITGB1 (integrin subunit beta 1): PMID 22628214, 22468180, 22591741, 24103272, 24763029, 20127733
- LDHA (lactate dehydrogenase A): PMID 20707203, 24809892, 20957002, 24077866, 21526502, 21651765
- MAP1LC3A (microtubule associated protein 1 light chain 3 alpha): PMID 23453869, 23354080, 20944112, 24304568, 24053190
- MAPK3 (mitogen-activated protein kinase 3): PMID 22537549, 23109178, 23826745, 20061542, 23416528, 19798549
- MCL1 (MCL1 apoptosis regulator, BCL2 family member): PMID 24754007, 24022932, 24568469, 23354006, 22489690, 24779770
- MMP2 (matrix metallopeptidase 2): PMID 23940456, 21910744, 24433240, 23337397, 20360625, 23129147
- MMP9 (matrix metallopeptidase 9): PMID 21910744, 23337397, 24603556, 20360625, 20360625, 20019360
- MSC (musculin): PMID 24946789, 22468180, 21105156, 24094490, 24763029
- NDUFA2 (NADH:ubiquinone oxidoreductase subunit A2): PMID 22204819, 22575527, 22297751, 23421135, 24831836, 23815934
- NFKB2 (nuclear factor kappa B subunit 2): PMID 20805787, 20360625, 19823077, 22123497, 24748055, 25068924
- NSG1 (neuronal vesicle trafficking associated 1): PMID 23268709, 20534867, 20127016, 24036327, 20082627, 23352703
- OPTN (optineurin): PMID 23749566, 21232592, 19969061, 21145381, 20398748, 22224254
- PARP2 (poly(ADP-ribose) polymerase 2): PMID 23895775, 24022932, 22781119, 22211272, 23337397, 20169399
- PCNA (proliferating cell nuclear antigen): PMID 24438904, 20629303, 20880029, 20844807, 20625798, 24961187
- PGP (phosphoglycolate phosphatase): PMID 22447871, 21518571, 23406968, 20167063, 20558094, 22239957
- PML (PML nuclear body scaffold): PMID 22672802, 20184032, 19602106, 21716177, 20623007, 20826193
- POLD4 (DNA polymerase delta 4, accessory subunit): PMID 20380623, 21782928, 22402346, 20654106, 20019360, 20846373
- PPARG (peroxisome proliferator activated receptor gamma): PMID 21145381, 21858677, 24806305, 23337397, 22340042, 20395386
- PRSS3 (serine protease 3): PMID 21535405, 22074313, 19013636, 21514733, 21487924, 22950149
- PTK2B (protein tyrosine kinase 2 beta): PMID 23464484, 24692712, 21850177, 20397022, 21098876, 23529183
- PTPRC (protein tyrosine phosphatase receptor type C): PMID 22204819, 22468180, 24103272, 24763029, 22274909, 24351605
- REG3A (regenerating family member 3 alpha): PMID 24692717, 24127887, 22591741, 24763029, 22274909, 23192379
- RHO (rhodopsin): PMID 21875415, 20207961, 20130442, 21987679, 23561603, 19996832
- RNASEH2A (ribonuclease H2 subunit A): PMID 23818956, 19798549, 20844807, 20846373, 21679465, 21679465
- ROCK1 (Rho associated coiled-coil containing protein kinase 1): PMID 20546727, 20546727, 19798549, 24415895, 23311205, 23311205
- ROS1 (ROS proto-oncogene 1, receptor tyrosine kinase): PMID 24200949, 22804885, 20832305, 24417651, 20654106, 22211272
- SCARNA5 (small Cajal body-specific RNA 5): PMID 20678008, 24876774, 20358478, 19997873, 19997873, 22634579
- SGSM3 (small G protein signaling modulator 3): PMID 23675192, 21167829, 21628989, 24051957, 23718964
- SLC7A1 (solute carrier family 7 member 1): PMID 22117827, 20652494, 20708413, 23039037, 19707886, 21080962
- SOD1 (superoxide dismutase 1): PMID 21798338, 22015447, 21080962, 20708635, 22529657
- TACR2 (tachykinin receptor 2): PMID 22340244, 23257452, 23151525, 23317884, 22047530, 20926736
- THY1 (Thy-1 cell surface antigen): PMID 23997144, 24448767, 22468180, 24127887, 22591741, 22274909
- TIMM8A (translocase of inner mitochondrial membrane 8A): PMID 21246016, 21984153, 22247975, 20085459, 20419137, 19549210
- TNF (tumor necrosis factor): PMID 20662026, 20693969, 22224254, 22838633, 24377382, 24992192
- TP53 (tumor protein p53): PMID 22941232, 20963789, 24053127, 23285810, 23071702, 22015447
- TRAF3 (TNF receptor associated factor 3): PMID 20111888, 20111888, 20111888, 21664364, 21664364, 21664364
- TRAPPC9 (trafficking protein particle complex subunit 9): PMID 20651375, 22544277, 23922573, 23204066, 23769934, 21098876
- TSC1 (TSC complex subunit 1): PMID 21673993, 24250365, 23071702, 22392074, 23406679, 22613095
- VEGFA (vascular endothelial growth factor A): PMID 21362384, 22219629, 22340244, 24965403, 24806305, 20454698
- VIM (vimentin): PMID 20187797, 22820760, 24098684, 23127413, 24228508, 23176396
- WDTC1 (WD and tetratricopeptide repeats 1): PMID 21059335, 23720772, 21899518, 23231932, 21733839
